TFE3 (transcription factor binding to IGHM enhancer 3)
Homo sapiens, ChEA3 tissue library, liver

Content: genes co-expressed with the factor in samples of this tissue

Co-expressed genes (300):
UBA1 PIP5K1C FGD1 CDK16 RAB35 INPPL1 ANKRD52 PRKCSH CIZ1 DVL3 GNAS ZNF865 AP3D1 SCAF1 PTPN23 SUPT5H U2AF2 SLC12A4 KDM5C ARF3 CSNK1D CARM1 SAMD4B CKAP4 FKBP10
MAP4 ATXN7L3 PLXNA3 CD276 LLGL1 BCORL1 NLGN2 POFUT2 PHF23 SLC26A11 EVI5L CAPNS1 PACS1 TBC1D10B DBN1 DAPK3 SH3GL1 MEGF8 FLII YKT6 ARHGEF18 WIZ MFGE8 MAP7D1 SEC61A1
KHSRP OTUD5 TAF6 TPD52L2 CNOT3 SPTAN1 MAP2K2 GSK3A UBE2Z TESK1 ZBTB4 CHPF2 SF3B2 FAM50A DVL2 SENP3 SLC39A7 LAMB2 RBM15B ZDHHC7 HMGXB3 SZRD1 ATXN2L GDI1 MAGED1
MINK1 PTBP1 PLBD2 ADAMTSL5 DCTN1 MED22 TRIP10 CUL7 SBF1 GRN MAP3K10 PGAP6 GPR107 GNB2 COLGALT1 GBF1 GNB1 ABL1 MAFG RAB11FIP5 GPSM1 AXIN1 MICALL1 HNRNPA0 KLC2
MPZL1 RAI1 GOLGA2 SYDE1 TMEM214 WDR6 HNRNPUL1 BICRA DLG5 SMARCD3 HOMER3 ZNF579 C22orf23 ARFGAP1 CTB-50L17.10 SPINDOC KCND1 TEAD3 CUEDC1 ACAP3 SIN3B BAG6 NCKAP5L VAT1 UNC45A
SLC3A2 NACC1 CACTIN TMEM184B MAST2 TRIM28 TNPO2 MYO9B DAGLA IQSEC2 ZNF319 ARHGDIA USP11 SNX12 FAM171A2 FXR2 GNA12 ZBTB47 PLOD3 ZYX RBM10 FSCN2 FAM168B ARHGEF17 ACIN1
SF3A2 ANKS6 PIK3R2 LEMD2 RAPGEF1 SLC35A2 FAM219A PLXNA1 AP5Z1 ELF4 TSSK5P RTL8C CSNK1E NLGN3 ATP2A2 ATP13A1 APC2 GMEB2 ZMYND19 FZD2 MAN2B1 SCAMP4 CHMP4B PLEC ZNF532
GOLGA2P7 RIPOR1 LZTS2 ENTREP3 RPAP1 FBRS ARHGAP39 ITM2C CAPN2 YTHDF1 IGSF3 DAGLB COL4A5 GNB3 GOLGA3 PACS2 LRP10 HDAC7 MIER2 NCOR2 LRRC41 BIN1 PNPLA6 PTDSS2 GLIS2
PLEKHM2 MED26 TBKBP1 PCNX3 TRAF7 SNX8 ZNF213 VPS18 MOGS TAOK2 MARVELD1 INTS1 ZNF598 PXN B4GALT2 RIC8A RHOBTB2 PRRC2A CHD3 MEIS3 PPP1R37 FOXP4 CBX1 MAPK3 KIAA1549
CALR NELFB SETD1A PITPNM1 DMWD GNA11 FBXL19 BCL9 TTYH3 MAPKAPK2 NDOR1 PSMD3 ADCY6 SLC7A6 SDF4 ZNF384 NCS1 AKAP17A PABPC4 MAPK8IP3 CDK11B GCN1 SCYL1 UBQLN4 PPP1R12C
ANKRD11 UBTD1 SLC39A13 CEP170B LIMK1 ROR2 MTA1 ATP8B2 RANBP3 ZNF777 MYO1C CCAR2 CSNK1G2 PXDN RHBDF1 MAPK7 KIF1C SIRT6 SNRNP200 GTF2IRD1 CCDC93 GATAD2A SRC SEC24C MED15
GGA3 RAVER1 CTDNEP1 MLLT1 MAGED4B PACSIN2 PKN3 PPP6R1 NHS LIMA1 ZNF282 HNRNPUL2-BSCL2 CABLES2 CCDC102A RPRM NTN5 NUMBL PRMT2IP SCARA3 ABCC1 VASP PDAP1 CFAP184 TRNP1 DAZAP1
